Organism: Gallus gallus
Source: Gene Ontology annotations
Aspect: biological process
Evidence codes: IEA electronic annotation

Genes annotated directly: involved in, IEA (5):
- GHRHR (growth hormone releasing hormone receptor)
- NR3C1 (nuclear receptor subfamily 3 group C member 1)
- GOT1 (glutamic-oxaloacetic transaminase 1)
- IL10 (interleukin 10)
- CALCR (calcitonin receptor)

Further genes annotated to more specific terms (21):
- A0A8V0ZGA5
- ANXA1 (annexin A1)
- AQP1 (aquaporin 1)
- BPIFB2 (BPI fold containing family B member 2)
- EXFABP (extracellular fatty acid-binding protein)
- FAM107A (family with sequence similarity 107 member A)
- HNRNPU (heterogeneous nuclear ribonucleoprotein U)
- KLF9 (Kruppel like factor 9)
- NEUROD1 (neuronal differentiation 1)
- OVAL (ovalbumin (SERPINB14))
- OVALX (ovalbumin-related protein X (SERPINB14C))
- PCK1 (phosphoenolpyruvate carboxykinase 1)
- PCK2 (phosphoenolpyruvate carboxykinase 2, mitochondrial)
- REST (RE1 silencing transcription factor)
- SLC2A1 (solute carrier family 2 member 1)
- SLIT2 (slit guidance ligand 2)
- SLIT3 (slit guidance ligand 3)
- SPINK5 (serine peptidase inhibitor, Kazal type 5)
- SSTR5 (somatostatin receptor 5)
- TFAP4 (transcription factor AP-4)
- ZFP36L2 (ZFP36 like 2 zinc finger CCCH-type)

GO term: response to glucocorticoid
Any process that results in a change in state or activity of a cell or an organism (in terms of movement, secretion, enzyme production, gene expression, etc.) as a result of a glucocorticoid stimulus. Glucocorticoids are hormonal C21 corticosteroids synthesized from cholesterol with the ability to bind with the cortisol receptor and trigger similar effects. Glucocorticoids act primarily on carbohydrate and protein metabolism, and have anti-inflammatory effects.
Identifier: GO:0051384
Synonyms: response to glucocorticoid stimulus
Parent terms: is a response to corticosteroid
Child terms with annotated genes: response to corticosterone (6); response to cortisol (3); cellular response to glucocorticoid stimulus (14); response to dexamethasone (7)
